nerve development (GO:0021675)
Homo sapiens, miEAA, GO Annotations indirect mature

microRNAs (142):
hsa-let-7a-5p hsa-let-7b-5p hsa-let-7c-5p hsa-let-7d-5p hsa-miR-1-3p hsa-miR-1-5p hsa-miR-101-3p hsa-miR-103a-3p hsa-miR-106a-3p hsa-miR-107 hsa-miR-10a-5p hsa-miR-10b-5p hsa-miR-1184 hsa-miR-1229-3p hsa-miR-124-3p hsa-miR-1263 hsa-miR-1277-5p hsa-miR-130a-3p hsa-miR-130b-3p hsa-miR-132-3p hsa-miR-142-3p hsa-miR-1468-3p hsa-miR-148a-3p hsa-miR-148b-3p hsa-miR-149-3p
hsa-miR-152-3p hsa-miR-154-5p hsa-miR-155-5p hsa-miR-15a-5p hsa-miR-15b-5p hsa-miR-16-5p hsa-miR-181a-5p hsa-miR-182-5p hsa-miR-185-3p hsa-miR-186-5p hsa-miR-18a-3p hsa-miR-18a-5p hsa-miR-1908-5p hsa-miR-190a-3p hsa-miR-192-5p hsa-miR-195-5p hsa-miR-196a-5p hsa-miR-19a-3p hsa-miR-19b-3p hsa-miR-200a-3p hsa-miR-200c-3p hsa-miR-204-5p hsa-miR-206 hsa-miR-21-5p hsa-miR-210-3p
hsa-miR-215-5p hsa-miR-218-5p hsa-miR-22-3p hsa-miR-221-3p hsa-miR-222-3p hsa-miR-223-3p hsa-miR-26a-5p hsa-miR-296-3p hsa-miR-29a-3p hsa-miR-29c-3p hsa-miR-301a-3p hsa-miR-301b-3p hsa-miR-30a-5p hsa-miR-31-3p hsa-miR-3145-3p hsa-miR-3154 hsa-miR-3163 hsa-miR-3179 hsa-miR-320a-3p hsa-miR-331-3p hsa-miR-335-5p hsa-miR-338-3p hsa-miR-338-5p hsa-miR-3606-3p hsa-miR-3613-3p
hsa-miR-3666 hsa-miR-369-3p hsa-miR-374a-5p hsa-miR-374b-5p hsa-miR-374c-5p hsa-miR-376a-5p hsa-miR-377-5p hsa-miR-382-5p hsa-miR-3928-3p hsa-miR-3937 hsa-miR-423-5p hsa-miR-425-5p hsa-miR-4282 hsa-miR-4295 hsa-miR-4434 hsa-miR-4516 hsa-miR-454-3p hsa-miR-4656 hsa-miR-4705 hsa-miR-4706 hsa-miR-4728-5p hsa-miR-4749-5p hsa-miR-4755-3p hsa-miR-486-5p hsa-miR-497-5p
hsa-miR-498-5p hsa-miR-5008-3p hsa-miR-5011-5p hsa-miR-513a-3p hsa-miR-513c-3p hsa-miR-519a-3p hsa-miR-519b-3p hsa-miR-519c-3p hsa-miR-548aj-5p hsa-miR-548aw hsa-miR-548f-5p hsa-miR-548g-5p hsa-miR-548x-5p hsa-miR-5692b hsa-miR-5692c hsa-miR-5701 hsa-miR-5703 hsa-miR-581 hsa-miR-582-5p hsa-miR-586 hsa-miR-6083 hsa-miR-6085 hsa-miR-613 hsa-miR-655-3p hsa-miR-656-3p
hsa-miR-663a hsa-miR-6737-3p hsa-miR-6770-5p hsa-miR-6777-5p hsa-miR-6785-5p hsa-miR-6787-5p hsa-miR-6800-5p hsa-miR-6813-5p hsa-miR-6878-5p hsa-miR-6883-5p hsa-miR-6889-3p hsa-miR-6889-5p hsa-miR-7157-3p hsa-miR-8069 hsa-miR-9-5p hsa-miR-96-5p hsa-miR-98-5p
